mmu-miR-5132-3p
Mus musculus, DIANA-TarBase v9

Targets supported by HITS-CLIP (1):
- Ccne2 (cyclin E2)
